# abca1

Organism: Homo sapiens
Source: Harmonizome dataset GeneRIF Biological Term Annotations
Set type: biological term
Association: gene-biological term associations from literature-supported statements describing functions of genes
Measurement: association by literature curation

ATP-binding cassette, sub-family A (ABC1), member 1. The membrane-associated protein encoded by this gene is a member of the superfamily of ATP-binding cassette (ABC) transporters. ABC proteins transport various molecules across extra- and intracellular membranes. ABC genes are divided into seven distinct subfamilies (ABC1, MDR/TAP, MRP, ALD, OABP, GCN20, White). This protein is a member of the ABC1 subfamily. Members of the ABC1 subfamily comprise the only major ABC subfamily found exclusively in multicellular eukaryotes. With cholesterol as its substrate, this protein functions as a cholesteral efflux pump in the cellular lipid removal pathway. Mutations in this gene have been associated with Tangier's disease and familial high-density lipoprotein deficiency. [provided by RefSeq, Jul 2008] (NCBI Entrez Gene Database, 19)

Genes (112):
CETP, PREB, SCARB1, ABCA7, RXRA, CDC42, CSNK2A1, MIF, ABCG4, ABCA4, IL27, NAXE, APOC3, NFKB1, SNTB1, CAV1, FGF21, ARHGEF12, FABP4, JAK2, RAB8A, ARNT, HMOX1, STAT3, SREBF2,
CYP46A1, SREBF1, CANX, APP, ADRA1A, ABCA1, ABCG8, PPARG, LCAT, NPC2, HNF4A, SP1, PMM2, ABCB1, MIR144, NR1H3, JAK1, HCAR2, CFH, MIR145, ROS1, LEP, OSBPL8, GCG, IFNG,
MIR33A, PLD2, MEG3, MPO, TFAP2A, ABCG5, ADORA2A, MIR613, ARMS2, GDF15, LDLR, TGFB1, ADIPOQ, PLIN2, MIR27B, APOA4, CRP, SPTLC1, IGF1, APOA1, MIR106B, TLR4, MEGF10, FADD, GNAS-AS1,
NFE2L2, APOE, SCD, MIR27A, PTGS2, STAT1, LRP8, CCL2, AOX1, RHOA, NR1H2, HMGCR, APOB, IL10, CH25H, ARFGEF1, APOM, GMDS, PON1, VLDLR, TNF, ACAT1, PTX3, AGT, NPC1,
AFAP1, NR1H4, MAPK1, MIR33B, PPARD, STX12, LIPC, CD36, ESR2, ABCG1, APOH, MIR128-2
